Gene list: aggregate
Species: Homo sapiens
Database: Harmonizome dataset GeneRIF Biological Term Annotations
Set type: biological term
Association: gene-biological term associations from literature-supported statements describing functions of genes
Measurement: association by literature curation

Genes (74):
FN1, APOA2, LRRK2, HSF1, RHO, DNAJB2, SQSTM1, KRAS, SNCB, SFTPA1, IFNG, TGFBI, HOXA1, ATXN7, SNCA, PARK7, DNAJB1P1, DNAJA1, TTR, LMNA, BRAF, FTL, CBX4, P2RY12, VCP,
SOD1, PML, NRAS, GP6, ITGB3, FNBP1L, VAPB, PIK3CA, SFTPC, CRYAB, HFE, FUS, MAPT, UBE2K, STIM1, APOA1, CFLAR, F2RL3, MIF, TARDBP, SNCG, IAPP, NEFL, HSPB1, CACNA1A,
ITGAX, TGFB1, LOC100422561, TP53, SELP, HTT, MMP3, MMP11, IL2, DISC1, TRAF6, CCNB1, TGM2, CRYAA, MTHFR, SLC30A8, ATXN3, AVEN, APP, TMA7, CXCL13, YWHAZ, ATM, RAC1
